GO term: protein methyltransferase activity
Species: Xenopus laevis
Database: Gene Ontology annotations
Description: Catalysis of the transfer of a methyl group (CH3-) to a protein.
Identifier: GO:0008276
Synonyms: protein methylase activity
Parent terms: is a methyltransferase activity; is a catalytic activity, acting on a protein
Child terms with annotated genes: protein-arginine N-methyltransferase activity (13); protein-lysine N-methyltransferase activity (56); protein-L-histidine N-tele-methyltransferase activity (3); protein-glutamine N-methyltransferase activity (3); histone methyltransferase activity (60); protein carboxyl O-methyltransferase activity (8); N-terminal protein N-methyltransferase activity (4); protein-L-histidine N-pros-methyltransferase activity (2); diphthine methyl ester synthase activity (1)
Aspect: molecular function
Evidence codes: IEA electronic annotation; ISS sequence or structural similarity

Genes annotated directly (3):
- ntmt1.L (N-terminal Xaa-Pro-Lys N-methyltransferase 1 L homeolog): enables, ISS; IEA
- ntmt1.S (N-terminal Xaa-Pro-Lys N-methyltransferase 1 S homeolog): enables, ISS; IEA
- prmt1.S (protein arginine methyltransferase 1 S homeolog): enables, ISS

Genes annotated directly: enables, IEA (6):
hemk1.L mettl22.L ntmt2.L ntmt2.S setd3.L setd3.S

Further genes annotated to more specific terms (85):
- kmt5c.S (lysine (K)-specific methyltransferase 5C S homeolog)
- ezh2.L (enhancer of zeste 2 polycomb repressive complex 2 subunit L homeolog)
- kmt5b.S (lysine methyltransferase 5B S homeolog)
- prdm13.L (PR domain containing 13 L homeolog)
- atpsckmt.S (ATP synthase c subunit lysine N-methyltransferase S homeolog)
- kmt2a.L (lysine methyltransferase 2A L homeolog)
- hemk2.L (HemK methyltransferase 2, ETF1 glutamine and histone H4 lysine L homeolog)
- nsd3.L (nuclear receptor binding SET domain protein 3 L homeolog)
- kmt2a.S (lysine methyltransferase 2A S homeolog)
- suv39h1.L (suppressor of variegation 3-9 homolog 1 L homeolog)
- ndufaf7.S (NADH:ubiquinone oxidoreductase complex assembly factor 7 S homeolog)
- ehmt1.L (euchromatic histone-lysine N-methyltransferase 1 L homeolog)
- kmt5a.S (lysine methyltransferase 5A S homeolog)
- pcmtd2.L (protein-L-isoaspartate (D-aspartate) O-methyltransferase domain containing 2 L homeolog)
- dot1l.S (DOT1-like histone H3K79 methyltransferase S homeolog)
- icmt.L (isoprenylcysteine carboxyl methyltransferase L homeolog)
- setd2.L (SET domain containing 2 L homeolog)
- smyd2.L (SET and MYND domain containing 2 L homeolog)
- suv39h1.S (suppressor of variegation 3-9 homolog 1 S homeolog)
- eef1akmt1.S (EEF1A lysine methyltransferase 1 S homeolog)
- kmt5b.L (lysine methyltransferase 5B L homeolog)
- kmt2d.L (lysine methyltransferase 2D L homeolog)
- nsd1.S (nuclear receptor binding SET domain protein 1 S homeolog)
- mettl9.S (methyltransferase 9, His-X-His N1(pi)-histidine S homeolog)
- prmt6.S (protein arginine methyltransferase 6 S homeolog)
- etfbkmt.S (electron transfer flavoprotein subunit beta lysine methyltransferase S homeolog)
- lcmt1.S (leucine carboxyl methyltransferase 1 S homeolog)
- prmt2.L (protein arginine methyltransferase 2 L homeolog)
- ezh2.S (enhancer of zeste 2 polycomb repressive complex 2 subunit S homeolog)
- icmt.S (isoprenylcysteine carboxyl methyltransferase S homeolog)
- eef1akmt3.L (EEF1A lysine methyltransferase 3 L homeolog)
- nsd1.L (nuclear receptor binding SET domain protein 1 L homeolog)
- setd6.L (SET domain containing 6 L homeolog)
- smyd2.S (SET and MYND domain containing 2 S homeolog)
- smyd5.L (SMYD family member 5 L homeolog)
- ezh1.L (enhancer of zeste 1 polycomb repressive complex 2 subunit L homeolog)
- ezh1.S (enhancer of zeste 1 polycomb repressive complex 2 subunit S homeolog)
- carm1l.L (coactivator associated arginine methyltransferase 1 like L homeolog)
- mettl9.L (methyltransferase 9, His-X-His N1(pi)-histidine L homeolog)
- XB5904899.L (uncharacterized XB5904899 L homeolog)
- pcmt1.L (protein-L-isoaspartate (D-aspartate) O-methyltransferase L homeolog)
- nsd2.S (nuclear receptor binding SET domain protein 2 S homeolog)
- smyd1.L (SET and MYND domain containing 1 L homeolog)
- prmt7.L (protein arginine methyltransferase 7 L homeolog)
- antkmt.L (adenine nucleotide translocase lysine methyltransferase L homeolog)
- setd1a.L (SET domain containing 1A L homeolog)
- prdm2.L (PR domain containing 2, with ZNF domain L homeolog)
- prdm6.L (PR domain 6 L homeolog)
- setd1a.S (SET domain containing 1A S homeolog)
- XB5913776.L (provisional ortholog of ATP synthase c subunit lysine N-methyltransferase L homeolog)
- dcph1.L (damage control phosphatase 1 L homeolog)
- setdb2.S (SET domain bifurcated 2 S homeolog)
- carm1.S (coactivator associated arginine methyltransferase 1 S homeolog)
- prmt5.L (protein arginine methyltransferase 5 L homeolog)
- suv39h2.S (suppressor of variegation 3-9 homolog 2 S homeolog)
- mettl13.S (methyltransferase 13, eEF1A N-terminus and K55 S homeolog)
- setd1b.S (SET domain containing 1B S homeolog)
- nsd2.L (nuclear receptor binding SET domain protein 2 L homeolog)
- kmt2b.L (lysine methyltransferase 2B L homeolog)
- prmt5.S (protein arginine methyltransferase 5 S homeolog)
- prmt8.S (protein arginine methyltransferase 8 S homeolog)
- setmar.L (SET domain and mariner transposase fusion gene L homeolog)
- setd1b.L (SET domain containing 1B L homeolog)
- setd7.L (SET domain containing (lysine methyltransferase) 7 L homeolog)
- prdm2.S (PR domain containing 2, with ZNF domain S homeolog)
- prmt9.L (protein arginine methyltransferase 9 L homeolog)
- fbl.S (fibrillarin S homeolog)
- kmt2c.S (lysine methyltransferase 2C S homeolog)
- ehmt2.L (euchromatic histone-lysine N-methyltransferase 2 L homeolog)
- mettl18.S (methyltransferase 18, RPL3 N3(tau)-histidine S homeolog)
- setdb1.L (SET domain bifurcated 1 L homeolog)
- setdb1.S (SET domain bifurcated 1 S homeolog)
- kmt5c.L (lysine (K)-specific methyltransferase 5C L homeolog)
- setd4.L (SET domain containing 4 L homeolog)
- prmt1.L (protein arginine methyltransferase 1 L homeolog)
- prmt3.S (protein arginine methyltransferase 3 S homeolog)
- dot1l.L (DOT1-like histone H3K79 methyltransferase L homeolog)
- XB5997770.L (uncharacterized XB5997770 L homeolog)
- camkmt.L (calmodulin-lysine N-methyltransferase L homeolog)
- eef1akmt2.S (EEF1A lysine methyltransferase 2 S homeolog)
- suv39h2.L (suppressor of variegation 3-9 homolog 2 L homeolog)
- prdm6.S (PR domain 6 S homeolog)
- dph5.S (diphthamide biosynthesis 5 S homeolog)
- lcmt1.L (leucine carboxyl methyltransferase 1 L homeolog)
- kmt5a.L (lysine methyltransferase 5A L homeolog)
